Organism: Homo sapiens
Source: Gene Ontology annotations
Aspect: biological process
Evidence codes: IBA biological aspect of ancestor; IDA direct assay; IEA electronic annotation; IMP mutant phenotype; ISS sequence or structural similarity

Genes annotated directly (51):
- CELF5 (CUGBP Elav-like family member 5): involved in, IDA PMID:11158314; IBA; IEA
- RBFOX3 (RNA binding fox-1 homolog 3): involved in, IEA; IBA
- RBM20 (RNA binding motif protein 20): involved in, IEA
- RBPMS (RNA binding protein, mRNA processing factor): involved in, ISS; IEA
- CELF4 (CUGBP Elav-like family member 4): acts upstream of or within, IDA PMID:19720736 | involved in, IDA PMID:11158314; IBA; IEA
- CELF6 (CUGBP Elav-like family member 6): involved in, IDA PMID:14761971; IBA; IEA
- NOVA2: involved in, IMP PMID:32197073; ISS; IBA; IEA
- RBM15 (RNA binding motif protein 15): involved in, IDA PMID:26575292; IBA; IEA
- HNRNPL (heterogeneous nuclear ribonucleoprotein L): involved in, IMP PMID:25623890; IEA
- RBFOX1 (RNA binding fox-1 homolog 1): involved in, IEA; IBA
- WTAP (WT1 associated protein): involved in, IMP PMID:24407421; IEA; IBA
- RBFOX2 (RNA binding fox-1 homolog 2): involved in, IEA; ISS; IBA
- DYRK1A (dual specificity tyrosine phosphorylation regulated kinase 1A): involved in, ISS
- REST (RE1 silencing transcription factor): involved in, ISS; IEA
- SRSF6 (serine and arginine rich splicing factor 6): acts upstream of or within, IDA PMID:23132731 | involved in, IMP PMID:24440982; IBA
- TRA2B (transformer 2 beta homolog): involved in, IDA PMID:12165565; IDA PMID:12761049; IMP PMID:25689357
- KHDRBS1 (KH RNA binding domain containing, signal transduction associated 1): involved in, IDA PMID:24514149; IMP PMID:26080397; IBA; IEA
- SRSF12 (serine and arginine rich splicing factor 12): involved in, IDA PMID:11684676; IBA
- RBMX (RNA binding motif protein X-linked): involved in, IDA PMID:12165565; IDA PMID:12761049
- ARGLU1 (arginine and glutamate rich 1): involved in, IMP PMID:30698747; IEA
- THUMPD2 (THUMP domain 2 tRNA and snRNA guanosine methyltransferase): involved in, IMP PMID:37283053
- TIA1 (TIA1 cytotoxic granule associated RNA binding protein): involved in, IDA PMID:14966131; IDA PMID:17580305; IBA; IEA
- RBM5 (RNA binding motif protein 5): involved in, IDA PMID:18840686; IDA PMID:18951082
- RBM25 (RNA binding motif protein 25): involved in, IDA PMID:18663000; IBA
- RBM15B (RNA binding motif protein 15B): involved in, IDA PMID:16129689; IBA; IEA
- SAP18 (Sin3A associated protein 18): involved in, IDA PMID:20966198; IMP PMID:22203037
- HNRNPU (heterogeneous nuclear ribonucleoprotein U): involved in, IDA PMID:22325991
- RBMY1A1 (RNA binding motif protein Y-linked family 1 member A1): involved in, IDA PMID:12165565
- FMR1 (fragile X messenger ribonucleoprotein 1): involved in, IDA PMID:18653529; IEA
- HNRNPA1 (heterogeneous nuclear ribonucleoprotein A1): involved in, IMP PMID:25689357
- RNPS1 (RNA binding protein with serine rich domain 1): involved in, IMP PMID:22203037
- MAGOH (mago homolog, exon junction complex subunit): involved in, IMP PMID:22203037
- BANP (BTG3 associated nuclear protein): involved in, IMP PMID:26080397
- NOVA1: involved in, ISS; IBA; IEA
- RBPMS2 (RNA binding protein, mRNA processing factor 2): involved in, ISS; IEA
- NSRP1 (nuclear speckle splicing regulatory protein 1): involved in, IDA PMID:21296756; IEA
- RBM8A (RNA binding motif protein 8A): involved in, IMP PMID:22203037
- THRAP3 (thyroid hormone receptor associated protein 3): involved in, IMP PMID:20932480
- PTBP1 (polypyrimidine tract binding protein 1): involved in, IDA PMID:16260624; IDA PMID:21518792
- DDX17 (DEAD-box helicase 17): involved in, IMP PMID:23022728; IEA
- ZBTB7A (zinc finger and BTB domain containing 7A): involved in, IDA PMID:24514149
- PUF60 (poly(U) binding splicing factor 60): involved in, IEA; IBA
- RBM24 (RNA binding motif protein 24): involved in, IMP PMID:26844700; IMP PMID:26990106; IMP PMID:29104163; ISS; 2 more
- SMU1 (SMU1 DNA replication regulator and spliceosomal factor): involved in, ISS
- CELF3 (CUGBP Elav-like family member 3): involved in, IDA PMID:11158314; IBA; IEA
- RBM11 (RNA binding motif protein 11): acts upstream of or within, IDA PMID:21984414 | involved in, IBA
- SRRM4 (serine/arginine repetitive matrix 4): involved in, IDA PMID:29961578; ISS
- RBM47 (RNA binding motif protein 47): involved in, IDA PMID:31358901
- RBM4 (RNA binding motif protein 4): involved in, IDA PMID:12628928; IDA PMID:16260624; IDA PMID:16777844; IDA PMID:16934801; 2 more
- DDX5 (DEAD-box helicase 5): involved in, IDA PMID:21343338; IMP PMID:23022728
- ARB2A (ARB2 cotranscriptional regulator A): involved in, ISS

Genes annotated directly: involved in, IBA (18):
CELF1, CELF2, KHDRBS2, KHDRBS3, RBM14, RBM4B, RBM7, SRSF1, SRSF10, SRSF2, SRSF3, SRSF4, SRSF5, SRSF7, SRSF8, SRSF9, TIAL1, YTHDC1

GO term: regulation of alternative mRNA splicing, via spliceosome
Any process that modulates the frequency, rate or extent of alternative splicing of nuclear mRNAs.
Identifier: GO:0000381
Synonyms: regulation of alternative nuclear mRNA splicing, via spliceosome
Parent terms: is a regulation of mRNA splicing, via spliceosome
Regulates: regulates alternative mRNA splicing, via spliceosome
